HOXB9 (homeobox B9)
Homo sapiens, ChEA3, Enrichr query co-occurrence library

Content: the 300 genes that most often appear with the factor in gene lists submitted for enrichment analysis

Co-occurring genes (299):
HOXB6, HOXB8, HOXB7, HOXB5, HOXB3, BHLHE40, AURKB, TINAGL1, EGR1, ATF3, GDF15, HOOK2, SERPINE1, HOXB4, DDIT4, HOXC8, VSIG2, PTP4A3, CXCL10, HOXC6, CDKN1A, NCOA3, HOXA10, HOXB2, STC2,
FOS, THBS1, SERPINB8, HMGA2, NDRG1, JUN, SLC7A11, CCN1, HOXA5, DUSP6, IGFBP3, COL1A1, LOXL2, CCN2, FOXC1, FST, HOXC9, NR2F1, NR2F2, LRIG1, HOXA9, SERPINE2, FN1, TRIB3, CELSR1,
HOXA3, HOXA7, PXDN, TFAP2A, ID3, ICAM1, HOXB13, HOXC10, ANKRD1, DDR2, GATA3, TNC, CPA4, FOSL1, SOCS2, SOX9, PMAIP1, DLEC1, HOXC4, VEGFA, MEIS2, TGFBI, TGFB2, BMP4, LEF1,
LAMC2, NT5E, COL5A1, PRSS23, HOXD8, MRTFA, IRX3, SLC7A5, CCND2, PHLDA1, ID1, FOXD1, GATD3, NR4A2, PLAU, CYP1B1, MLF2, WNT5A, FOXA1, ADM, GPRC5A, MECOM, PCDHB16, HOXD10, CCND1,
KLF4, DKK1, CHAC1, CNTN1, MELTF, GATA2, DUSP4, TBX3, LIF, ETV4, KRT19, IGFBP2, CCL2, ADAMTS1, ID2, PITX1, LGALS3, CDH11, MRC2, MYC, IGFBP5, ZIC2, PLPPR3, HSPB1, TIMP3,
MSX1, IGF2, TNFAIP3, DUSP12, CRABP2, CXXC1, DPYSL2, EGR2, FADS1, MSX2, FLNC, EFNA2, GAD1, PITX2, CXCR4, HOOK1, SIX1, IFIT3, KRT7, CDK6, INHBA, GADD45B, PGF, VGF, DSP,
VLDLR, JUNB, COL12A1, PRNP, KRT18, ONECUT2, GJB2, IER3, LIPG, JAG1, RHOB, PLAUR, CTHRC1, HBEGF, EDN1, SOX4, PTGS2, OSER1, GATA6, EFNB2, FOXC2, UNC5B, EMP1, AKAP12, NIBAN1,
NUPR1, SIM2, PMEPA1, SNAI1, ASNS, KLF5, CDH2, LOX, TGM2, CD44, PTX3, MT2A, DHRS3, HOXA4, ASS1, CDKN2B, PLAT, SGK1, LPAR1, REXO2, CSTB, NGFR, MCAM, HOXD9, SLC2A3,
FOSB, DDIT3, SPHK1, NFIL3, SNAI2, CLDN1, ANXA1, SULF2, TXNIP, SEMA3A, GRB10, RGS2, HTRA1, TWIST1, BCAT1, C1QTNF1, FZD9, ERRFI1, CHEK2, ETS1, STC1, ALDH1A3, EFNA1, HOXA2, TBX2,
TNFAIP2, VCAN, MAFF, RUNX1, EPAS1, SPRY4, VIM, IGF2BP1, NPPC, RGS16, TAGLN, SEMA3C, BIRC3, KRT8, HOXC5, LAMB1, PDGFRA, MKI67, LTBP1, ANXA3, DUSP5, PPARG, HOXA11, CDH15, ARID4A,
P4HA2, DLX1, ESRP1, GADD45A, ITGB4, LGALSL, SLIT2, IFITM1, PLK2, IFIT2, HOXA13, LHX1, ARL4C, FSCN1, CDKN1C, COL4A2, SLC1A4, SMIM29, PSAT1, CYP26A1, EPHA2, PHLDB2, NR4A1, BMP2, BTG2,
FBN2, PLOD2, NPRL3, COL3A1, BMP7, AREG, ZIC1, MYBL2, SOCS3, SESN2, NRP1, INHBB, LCN2, FOSL2, RRM2, GASK1B, MOCOS, MEST, EPHB3, EPHA4, CACNA1A, FGFR1, POPDC1, UPP1
